Organism: Drosophila melanogaster
Source: Alliance of Genome Resources disease annotations

Associated genes (1):
- mys (myospheroid): implicated, CEA (P{TRiP.HMS00043}unspecified|P{UAS-hCDH1.R749W}unspecified) PMID:34486077; CEA (P{TRiP.HMS00043}unspecified|P{UAS-hCDH1.WT}unspecified) PMID:34486077

Disease: gastric diffuse adenocarcinoma
A gastric adenocarcinoma that is characterized by the presence of a diffuse infiltrate, composed of individual adenocarcinoma cells or groups of adenocarcinoma cells in a fibrous or mucoid stroma.
Identifier: DOID:6217
Synonyms: adenocarcinoma of linitis plastica type; diffuse type adenocarcinoma; diffuse type carcinoma
Parent terms: is a gastric adenocarcinoma
